Organism: Homo sapiens
Source: Harmonizome dataset GAD Gene-Disease Associations
Set type: disease
Association: gene-disease associations curated from genetic association studies
Measurement: genetic association by data aggregation from genome-wide association and other genetic association studies

Genes (9):
- MTHFR (methylenetetrahydrofolate reductase)
- TYMS (thymidylate synthetase)
- PTEN (phosphatase and tensin homolog)
- MTR (5-methyltetrahydrofolate-homocysteine methyltransferase)
- AKT1 (AKT serine/threonine kinase 1)
- MDM2 (MDM2 proto-oncogene)
- RFC1 (replication factor C subunit 1)
- PIK3CA (phosphatidylinositol-4,5-bisphosphate 3-kinase catalytic subunit alpha)
- KRAS (KRas proto-oncogene, GTPase)

Set: retinal neoplasms; retinoblastoma
disease cluster belonging to disease group cancer (Genetic Association Database)
